microRNA set: NONHSAG023020
Species: Homo sapiens
Database: miEAA, NPInter precursor

microRNAs (8):
hsa-mir-122, hsa-mir-6838, hsa-mir-216b, hsa-mir-181d, hsa-mir-107, hsa-mir-181c, hsa-mir-421, hsa-mir-150
